Curated Gene Ontology annotations of one organism
Evidence codes: ISS sequence or structural similarity

cytochrome-c oxidase activity (molecular function, GO:0004129)
- mt:CoII (Cytochrome c oxidase subunit 2): enables, ISS

mitochondrial inner membrane (cellular component, GO:0005743)
- mt:CoII: located in, ISS

Organism: Drosophila bifasciata
